eye photoreceptor cell differentiation
Xenopus tropicalis, Gene Ontology annotations

The process in which a relatively unspecialized cell acquires the specialized features of a photoreceptor cell, as found in the eye, the primary visual organ of most organisms.

Identifier: GO:0001754
Parent terms: is a photoreceptor cell differentiation; part of eye morphogenesis
Child terms with annotated genes: eye photoreceptor cell development (6); eye photoreceptor cell fate commitment (1); camera-type eye photoreceptor cell differentiation (4)
Aspect: biological process
Evidence codes: IMP mutant phenotype; ISS sequence or structural similarity

Genes annotated directly (3):
- ppp2r3a (protein phosphatase 2 regulatory subunit B''alpha): acts upstream of or within, IMP PMID:15687260
- agtpbp1 (ATP/GTP binding carboxypeptidase 1): acts upstream of or within, ISS
- nkd1 (naked cuticle homolog 1): acts upstream of or within, IMP PMID:15687260

Further genes annotated to more specific terms (8):
- crx (cone-rod homeobox)
- dzank1 (double zinc ribbon and ankyrin repeat domains 1)
- poc5 (POC5 centriolar protein)
- prom1 (prominin 1)
- rdh13 (retinol dehydrogenase 13 (all-trans/9-cis))
- rpgrip1 (RPGR interacting protein 1)
- rpgrip1l (RPGRIP1-like)
- ush1c (USH1 protein network component harmonin)
